Organism: Homo sapiens
Source: Enrichr library Azimuth Cell Types 2021
Set type: marker genes of a cell type
Resource: https://azimuth.hubmapconsortium.org/

Genes (10):
- ERBB4 (erb-b2 receptor tyrosine kinase 4)
- GABRG1 (gamma-aminobutyric acid type A receptor subunit gamma1)
- GPC5 (glypican 5)
- KLHL29 (kelch like family member 29)
- MINAR1 (membrane integral NOTCH2 associated receptor 1)
- PTPRK (protein tyrosine phosphatase receptor type K)
- RAB3B (RAB3B, member RAS oncogene family)
- SST (somatostatin)
- TH (tyrosine hydroxylase)
- WIF1 (Wnt inhibitory factor 1)

Set: SST+ TH+ Layer 6 GABAergic Neuron CL0000617
